Compound: CHEMBL412972
Species: Homo sapiens
Database: DSigDB
Evidence: Therapeutic Target Database

Inhibitor (4):
- AVPR1A (arginine vasopressin receptor 1A)
- AVPR1B (arginine vasopressin receptor 1B)
- AVPR2 (arginine vasopressin receptor 2)
- OXTR (oxytocin receptor)
